regulation of TRAIL production
Rattus norvegicus, Gene Ontology annotations

Any process that modulates the frequency, rate, or extent of TRAIL production.

Identifier: GO:0032679
Parent terms: is a regulation of tumor necrosis factor superfamily cytokine production
Regulates: regulates TRAIL production
Child terms with annotated genes: positive regulation of TRAIL production (2)
Aspect: biological process
Evidence codes: ISO sequence orthology

Shown not to apply (1):
- Park7 (Parkinsonism associated deglycase): involved in, ISO

Further genes annotated to more specific terms (2):
RT1-A2, Tnfrsf8
